Transcription factor: ZNF18 (zinc finger protein 18)
Species: Homo sapiens
Database: ChEA3 tissue library, breast
Content: genes co-expressed with the factor in samples of this tissue

Co-expressed genes (300):
DROSHA RP5-884M20.4 RP11-54I5.1 CTB-179I1.1 RP11-76H14.2 AP000889.1 EIF5A2P1 GYS1 PPIAP30 IGKV1D-43 CTD-2182N23.1 RPL7AP2 TMEM88 OR2Z1 RP11-423E7.1 PCGF1 ACY3 PRELID3BP7 LAX1 OR5P1P HNRNPA1P24 ELAC1 AD000671.6 RP11-390P2.2 RP4-612C19.2
INTS4P2 RP11-430A19.2 RP1 RAB5CP2 RAB40B CTC-487M23.8 OR5BT1P ZRANB1 ENPP7P5 RP11-478C6.6 ATG101 SMIM10L2B TMEM191C GS1-383H3.6 THAP9 HNRNPA1P64 AC145141.1 TBC1D13 RP11-458D21.5 CCDC157 RP11-548K12.2 RPS15AP17 ARL6IP1P2 KCNA6 TULP2
RP3-340B19.2 RP11-183G22.1 RP11-393I2.2 ARL2-SNX15 PIP4P1 ABHD13 RP11-291L19.1 ZNF234 CCL3L1 RP11-813P10.2 RP5-1107A17.2 NBPF11 TNFSF14 RAB40AL ITGB1BP1 NSUN5P1 TSSK6 RP11-270L13.1 RP11-395L14.17 RP3-412A9.12 RPL23P4 TUBAP1 RP11-572M11.2 SCYL1 TATDN2P2
HNRNPA1P12 AC104634.3 AC087163.2 RP1-130L23.1 ADAM22 FAM193A EIF4BP3 AL645728.1 RP4-675G8.3 FAM149A NDUFS5P3 FLJ42102 RP11-2H8.3 CNTD1 ERCC3 TNFRSF4 ARL6IP1P3 EIF4A1P8 NUTF2P7 ARMH1 DNAJB12 ZC3H11B CPLANE2 ZNF222 DAP3P1
HCG4B HNRNPA1P66 RP11-295P9.2 HNRNPDLP2 DPF2 U2AF1L4 TRMT44 SMURF2P1 AC136616.2 TUBB4BP3 RPL17P43 RP11-599B13.6 RP11-122G18.7 AGAP12P CH17-260O16.1 TARS2 LDHBP1 RPS10P18 SPAAR RP11-212P7.1 MRFAP1 CTD-2528L19.3 AC140076.1 RP11-438P9.1 S1PR4
TYW1B PMF1 SUMF2 CMTM8 ZNF257 R3HDM2P1 FAM20A ZCWPW1 FNDC9 RP11-79D8.2 SNRPGP5 GOLGA6L17P AC138744.2 EPC2 RP11-464D20.2 BGLAP CREBRF KLHL20 DDX50P2 NCAPD2 MADD SSX2B APOM APOL6 RP11-401E9.3
SRSF10 ZNF30 GDF5-AS1 AC022182.2 RBM4 PTMAP4 AC010492.5 ELOA3BP ZNF181 NKAIN3 REG1CP ARL6IP1P1 PPEF1 TBC1D22B ERMN FAM27E2 GIPR INTS4P1 MAPKAPK3 PRDM11 OR7E162P CICP12 RNF103-CHMP3 GALK1 RP11-503N18.5
AEBP2 RP11-5P22.1 LL22NC03-123E1.5 RP11-307E17.11 AC005019.2 AC007389.1 PDE6D CTC-493P15.2 GVQW1 TUBB8P9 TUBB8P2 C10orf53 NAA60 RPL17P1 TUBB8P10 EID2 RP11-113D6.10 RP11-321A17.3 ZNF34 FUT6 EIF5AP3 LLFOS-48D6.2 ZNF626 PMCHL2 MTND2P21
RP11-157F20.1 SLC25A41 RPS15AP12 MFSD11 ZNF587B RPSAP9 FYRD1 OTUB1 RP11-24H1.1 NGLY1 CTD-2587H24.1 RP11-693N9.2 TMEM115 SHMT2 TSPAN17 IGLON5 TUBB4B RP3-425C14.6 PERM1 RP11-1072C15.1 TYW1 RP11-486B10.4 C3orf49 RP11-16E23.4 LMBR1L
USE1 PTMAP8 RP11-925D8.1 TPTE2P2 RP11-84H6.1 ABHD17AP1 AGAP7P TNFRSF10B RAE1 DOCK10 ERO1B LTB ATF4P4 ZNF286A KCNMB3 RP11-989E6.11 RP11-16L9.1 UBE2D3P2 RP11-51F16.9 CRIP1 ZNF761 HNRNPA1P15 RPL17P33 CIMIP5 SLC71A3P
ZNF830 CAMKK1 SIGIRR ELOF1 TRIM60 EPB42 RPP21 HNRNPA1P44 ZNF624 RP5-836E8.1 IL12B TUT7 SLA CTD-2267D19.4 RPL17P26 ABRAXAS2 RP11-548K12.1 TAC4 HACL1 YPEL2 SIGLEC11 DYNLT2 LRP12 PRPF38B BTG1P1
C5orf58 TMEM143 PPWD1 STX18 HS6ST1P1 CYSTM1 KRR1 PCM1 NELL2 RP4-724P12.2 AMT FPR1 TMEM232 NLGN3 RPS4XP19 SSX3 LINC01347 LRMDA RP11-343C2.11 NBPF2P DUSP2 RP11-1035H13.3 RPL35AP21 FYN RP11-1042B17.2
